Organism: Homo sapiens
Source: CellMarker 2.0
Tissue: Stomach
Condition: Gastric Cancer

Marker genes (4):
- ACTA2 (actin alpha 2, smooth muscle): experiment (PMID 31067475, 32060101)
- MYH2 (myosin heavy chain 2): experiment (PMID 31067475)
- ACTN2 (actinin alpha 2): experiment (PMID 31067475)
- MYL2 (myosin light chain 2): experiment (PMID 31067475)

Cell type: Smooth muscle cell, Stomach, Gastric Cancer
Cell Ontology: CL:0000192
Papers: Single-Cell Genomic Characterization Reveals the Cellular Reprogramming of the Gastric Tumor Microenvironment. Clinical cancer research : an official journal of the American Association for 2020 (PMID 32060101) | Dissecting the Single-Cell Transcriptome Network Underlying Gastric Premalignant Lesions and Early Gastric Cancer. Cell reports 2019 (PMID 31067475)
